Organism: Homo sapiens
Source: Enrichr library Enrichr Users Contributed Lists 2020
Set type: gene lists contributed by users
Resource: https://maayanlab.cloud/Enrichr

Genes (464):
AAK1, ABCA1, ABCB7, ABCG1, ACBD3, ACSL4, ACVR1, ACVR1C, ADAM12, ADAM23, ADAMTS18, ADCY1, ADCY2, ADD2, AFF1, AFG3L2, AGFG1, AGO1, AGO4, AGRN, AKAP1, AKAP7, AMER1, AMPD3, ANGEL2,
ANKFY1, ANKRD33B, ANKRD44, APAF1, ARAP2, ARFIP1, ARHGAP21, ARHGEF12, ARK2C, ARL6IP1, ARL8B, ARRDC3, ASAP1, ATG14, ATG2B, ATP11A, ATP2B2, ATP6V1B2, ATRX, ATXN1, B4GALT5, BACH2, BAZ2A, BBX, BCL2L11,
BCL9L, BHLHE41, BMPR1B, BMPR2, BPTF, BRWD1, BTAF1, BTBD10, BTBD3, BTG1, CADM2, CAMTA1, CANX, CAST, CBFB, CBLB, CCDC85A, CCNA2, CD28, CD36, CD69, CDK19, CDON, CDS1, CENPO,
CEP135, CFL2, CFLAR, CHD9, CHMP3, CHRM2, CHST1, CHST11, CLCN3, CLCN5, CLOCK, CMPK1, CNOT4, CNR1, CREB1, CSF1, CSNK1G1, CXXC4, DAAM1, DCP2, DCUN1D3, DDX6, DENND4C, DGKE, DICER1,
DLL1, DNAJC24, DNAJC3, DNAL1, DNM3, DOK7, DSG2, DYNLL2, E2F7, EDA, EDEM1, EFNB2, EIF4E3, EOGT, EPC2, EPG5, EPS15, ERC1, FAM43A, FBXO28, FBXO48, FLOT2, FMR1, FSTL5, FUBP1,
FUT9, FZD3, FZD4, FZD6, GABPB2, GADD45A, GAP43, GCA, GJA1, GOLT1B, GPATCH8, GPCPD1, GRB10, GRM1, GRM6, GUCY1A2, HABP4, HAS3, HBS1L, HCN1, HECW2, HEG1, HIPK3, HLF, IGF2BP1,
IL6ST, INHBB, INO80, IPCEF1, IRF1, ITIH5, ITPK1, ITPRIPL2, JAM2, JARID2, JMY, KAT7, KCNAB1, KCNJ10, KDM2A, KIT, KLHL42, KMT2A, LARP4, LDLR, LDLRAD4, LEP, LIMD2, LIPA, LNPEP,
LONRF2, LRCH1, LRP2, LRP6, LRP8, LRRC41, MAF, MAFB, MAGI1, MAML3, MAP2K1, MAP3K12, MAP3K9, MAPK1, MAPK10, MBNL3, MDFIC, MDGA2, MECP2, MED12L, MEOX2, MIER1, MLEC, MLLT10, MLLT6,
MOB3B, MPPED2, MREG, MRPS25, MTF1, MTMR1, MTMR12, MTMR4, MYB, MYBL1, MYLK4, MYT1, N4BP3, NAA40, NAP1L3, NCOA1, NDE1, NDEL1, NEURL1B, NEUROD1, NEUROG1, NFIB, NFIC, NFYA, NHLH2,
NIN, NIPA1, NLN, NME7, NOL4, NPAT, NPEPL1, NPTN, NPTX1, NR2C2AP, NR6A1, NRARP, NRP1, NTRK2, NUMA1, NUS1, ONECUT2, OSBPL11, OSBPL6, OTUD4, PABPC4L, PAFAH1B1, PCDH15, PCSK5, PDE1A,
PDGFRA, PDK1, PEX5L, PFKFB3, PGAP1, PGM2L1, PHACTR2, PHF20, PHF3, PIGA, PIK3CB, PIK3IP1, PITPNM2, PLAA, PLCB1, PLEKHA2, PNPLA1, POLA1, POU3F2, POU4F1, PPARG, PPP1R9A, PPP2R1B, PPP2R5E, PPP6R1,
PPP6R3, PRDM16, PRKAA1, PRKAA2, PRKG1, PRNP, PRR5L, PSAP, PSD, PTEN, PTGFRN, PTP4A1, PTPN14, PTPRG, PTPRM, PXDN, R3HDM1, RAB11FIP1, RAB14, RAB30, RAB34, RAB5A, RAB5B, RAB9B, RAD51B,
RALBP1, RASGRF2, RB1CC1, RBBP8, RBFOX2, RC3H2, REPS2, RFX5, RLIM, RMND5A, RNF103-CHMP3, RNF152, RNF2, RNF216, RNF38, RNPEPL1, ROBO1, ROBO2, RORB, RPA2, RPRD2, RPS6KB1, RTCA, RTN1, RUNX1T1,
RUNX2, RUNX3, RXFP2, RXRA, RYBP, S1PR1, SASH1, SAXO6, SBNO1, SCAF11, SCML4, SCN8A, SDC4, SERBP1, SESTD1, SFMBT1, SGCB, SH3PXD2A, SIK1, SIRT7, SKIDA1, SLAIN1, SLC12A7, SLC1A2, SLC24A2,
SLC25A32, SLC25A44, SLC30A7, SLC35D1, SLC35F3, SLC4A8, SLC6A2, SLC8A1, SLMAP, SMAD5, SMARCD2, SMG1, SMIM12, SMOC1, SMURF2, SNAP25, SNAPIN, SNPH, SNX2, SNX27, SOS2, SOX5, SP1, SPATA2, SPEN,
SPIRE1, SPOCK1, SPTY2D1, SRRM4, SRSF7, ST18, ST8SIA3, STARD13, STC1, STIM2, STON2, STOX2, STX11, STX6, SULF1, SUV39H1, SYNCRIP, SYT2, SZRD1, TAF4B, TANC2, TBC1D8, TBCEL, TBL1XR1, TCF4,
TEAD1, TET3, TFCP2L1, TGFB2, TGFBR2, THOP1, THSD7A, TIMP2, TMEM236, TMEM50B, TMEM63B, TMEM9B, TNF, TNFRSF1B, TNPO1, TNRC6A, TNRC6B, TNRC6C, TOM1L2, TPP1, TRIM2, TRIM37, TRIM45, TRPS1, TSC1,
TSPYL2, TXNIP, UBAP2L, UBC, UBE2D1, UBE2D3, UBE3B, UBE4B, UBN2, UBXN7, UCP3, UGCG, ULK3, UPK1B, USP32, USP33, USP48, USP6, VCF1, VPS37A, VPS37B, VSIG10, WASL, WDFY3, WDFY4,
WDR1, WDR47, WEE1, WNT1, WNT2B, XRCC2, ZBTB18, ZBTB44, ZEB2, ZFP92, ZFPM2, ZFYVE26, ZMAT3, ZNFX1

Set: miR-130b-3p 3 data
